Organism: Mus musculus
Source: CellMarker 2.0
Tissue: Colon
Condition: Colorectal Cancer

Marker genes (5):
- Ccl5 (C-C motif chemokine ligand 5): experiment (PMID 34890233)
- Cxcr3 (C-X-C motif chemokine receptor 3): experiment (PMID 34890233)
- Sell (selectin, lymphocyte): experiment (PMID 34890233)
- Ifng (interferon gamma): experiment (PMID 34890233)
- Ccr7 (C-C motif chemokine receptor 7): experiment (PMID 34890233)

Cell type: Cancer cell, Colon, Colorectal Cancer
Cell Ontology: CL:0001064
Papers: Targeting metabotropic glutamate receptor 4 for cancer immunotherapy. Science advances 2021 (PMID 34890233)
